# CTD-2017D11.1

Organism: Homo sapiens
Source: miEAA, NPInter mature

microRNAs (16):
hsa-miR-132-3p, hsa-miR-493-5p, hsa-miR-519d-3p, hsa-miR-526b-3p, hsa-miR-106a-3p, hsa-miR-338-3p, hsa-miR-486-3p, hsa-miR-212-5p, hsa-miR-365b-3p, hsa-miR-532-3p, hsa-miR-331-3p, hsa-miR-27b-3p, hsa-miR-379-3p, hsa-miR-339-5p, hsa-miR-144-3p, hsa-miR-365a-3p
